# anterior midgut development (GO:0007496)

Organism: Drosophila melanogaster
Source: FlyEnrichr library GO Biological Process GeneRIF Predicted zscore
Set type: genes predicted for the term from their co-expression with genes already linked to it

Genes (62):
bou, Inx2, Dcp-1, ogre, shg, Sxl, hth, fz2, Cip4, danr, neur, Delta, kni, grh, spo, hh, noc, trn, tld, NetA, Doc1, Utx, sna, emc, mirr,
Nrg, MED24, hkb, TBPH, nkd, wg, dpp, ci, CtBP, nmo, lov, AGO1, sog, wntD, tup, SoxN, sala, ed, Rtnl1, Doc3, PlexB, dan, exd, fkh, Inx3,
18w, numb, odd, Lac, comm, salm, Septin5, jing, Doc2, rib, Ir68a, kuk
